Relations of Homo sapiens VPS26A in MSigDB transcription factor motif sets, through Pathway Commons

VPS26A has its expression controlled by ARNT; FOXO3; MAFG; MYB; MYC; NFE2L1; NFE2L2; PAX3; SREBF1; TFDP1; ZBTB14; ZEB1.